Organism: Homo sapiens
Source: Harmonizome dataset HMDB Metabolites of Enzymes
Set type: metabolite
Association: protein-metabolite associations by manual literature curation
Measurement: association by literature curation

Genes (80):
ACAP1, ASAP1, ATP10A, ATP10B, ATP10D, ATP11A, ATP11B, ATP11C, ATP8A1, ATP8A2, ATP8B1, ATP8B2, ATP8B3, ATP8B4, ATP9A, CAVIN2, INPP5D, INPPL1, PIGA, PIGB, PIGC, PIGF, PIGG, PIGH, PIGL,
PIGM, PIGN, PIGO, PIGQ, PIGS, PIGT, PIGU, PIGV, PIGW, PIGX, PIGY, PIGZ, PIK3C3, PIK3CA, PIK3CB, PIK3CD, PIK3CG, PIP4P1, PIP4P2, PISD, PITPNA, PITPNB, PITPNC1, PITPNM1, PITPNM2,
PITPNM3, PLA1A, PLCB1, PLCB2, PLCB3, PLCB4, PLCD1, PLCD3, PLCD4, PLCE1, PLCG1, PLCG2, PLCH1, PLCH2, PLCXD1, PLCXD2, PLCXD3, PLCZ1, PLEKHA8, PLSCR1, PLSCR2, PLSCR3, PLSCR4, PLSCR5, PLTP,
PREX1, PTDSS1, PTDSS2, PTEN, TPTE2

Gene list: PIP(20:3(8Z,11Z,14Z)/18:1(11Z))
Link: http://www.hmdb.ca/metabolites/HMDB10012
